# phrenic nerve

Organism: Homo sapiens
Source: Harmonizome dataset TISSUES Text-mining Tissue Protein Expression Evidence Scores
Set type: tissue
Association: protein-tissue associations from automated text-mining of biomedical literature
Measurement: association by text-mining

A general motor and sensory nerve on each side of the body that arises chiefly from the fourth cervical nerve, passes down through the thorax to the diaphragm, and supplies or gives off branches supplying especially the pericardium, pleura, and diaphragm. (BRENDA Tissue and Enzyme Source Ontology, BTO_0001063)

Genes (169):
ACHE, BCHE, TAC1, HIF3A, ADORA1, PLA2G1B, TACR1, IGLL5, ARK2C, SPMIP8, JMJD6, RPIA, HTR1A, BDNF, SLC17A6, CST7, NUP62, CHRNA4, LTF, GAD1, ZPR1, KNG1, CPLX4, ADA, PHGDH,
HOXA5, IGLV1-50, ABTB1, CSPG5, SYT1, NAALADL1, REXO2, MGAM, SV2A, CDH10, GAA, CHRNA1, POU3F1, MAOA, ADSL, TSN, HCRT, OPRM1, EIF4G2, HOXC5, MECP2, TERF2, P2RX1, NCK2, SV2C,
SPTBN4, P2RX2, IL15RA, GAD2, UGP2, NMU, SRCIN1, ADORA2A, PNPLA6, GLS2, SLC5A3, ALB, HLTF, CALCA, CNTF, ASIC1, GDAP1, GLRA2, MTMR2, PCDH10, SEPTIN9, PDSS1, CHAT, NTS, P2RY1,
TRAPPC9, FZD3, CD2BP2, AURKC, CTF1, SV2B, PCLAF, GABBR1, COL6A1, RAB3A, P2RX4, KCNJ16, GP2, TRH, SMN1, UNC5C, SOD2, TBCE, TECR, ABCE1, SHD, HTR2C, LBR, MYBPC1, ENTPD3,
AMY2A, KCNK6, P2RX3, SMN2, TRPC7, KCNA1, DNAH8, SYN2, WRNIP1, GRIA1, HOXB5, ESPN, HTR3A, CLEC2B, ITGA2, MAP3K12, FEV, PTPRF, DECR1, NCS1, NSF, SFTPA1, TRPA1, PLA2G2A, TRPM4,
SYN3, LSR, CNTNAP1, PENK, GDF5, EFNA2, OSCAR, MME, FH, CKAP2, CTBS, ST8SIA2, CYS1, NEO1, EED, PEG10, CD6, HCRTR1, NPB, FOS, GAL, GRIA3, SYP, MLC1, HVCN1,
DMPK, TMPO, FKTN, ANKRD11, YIPF1, ANK3, HDC, EPOR, HLA-DOB, LRBA, INS, NT5E, STX8, ENTPD1, DIO1, F2, SIX2, CLEC3B, FRS2
